Disease: blue color blindness
Species: Homo sapiens
Database: Rat Genome Database disease ontology annotations
Description: A color blindness that is characterized by a selective deficiency of blue vision, has material basis in autosomal dominant inheritance of a mutation in the OPN1SW gene and is associated with a deficiency or absence of blue-sensitive cone photoreceptor function.
Identifier: DOID:11661
Synonyms: blue colorblindness; CBT; COLORBLINDNESS, TRITAN; COLORBLINDNESS, TRITANOPIC; OPN1SW-RELATED CONDITION; tritan defect
Parent terms: is a autosomal dominant disease; is a color blindness
Evidence codes: IAGP association of genotype and phenotype

Genes annotated directly (1):
- OPN1SW (opsin 1, short wave sensitive): IAGP from OMIM; IAGP from ClinVar PMID:1386496; IAGP from ClinVar PMID:1531728; 2 more
